CCNI (Homo sapiens): relations recorded in curated interaction databases

CCNI interacts with AKT1 (IntAct/BioGRID) [PMID 25640309]; CDC25A (IntAct/BioGRID) [PMID 21988832]; CDK1 (BioGRID) [PMID 36736316]; CDK12 (BioGRID) [PMID 36736316]; CDK16 (IntAct) [PMID 22184064]; CDK2 (BioGRID) [PMID 36736316]; CDK3 (IntAct/BioGRID) [PMID 32296183]; CDK5 (IntAct/BioGRID) [PMID 25852190, 32296183, 33961781, 36736316]; CDK6 (IntAct/BioGRID) [PMID 32296183]; CDK9 (BioGRID) [PMID 36736316]; CEP63 (IntAct/BioGRID) [PMID 17043677, 31413325]; ELAVL1 (BioGRID) [PMID 19322201]; IL1RAP (IntAct/BioGRID) [PMID 21988832]; KRT18 (IntAct/BioGRID) [PMID 21988832]; MSRA (BioGRID) [PMID 32456285]; NXF1 (BioGRID) [PMID 22658674]; RIGI (BioGRID) [PMID 32513696]; RND1 (BioGRID) [PMID 30797814]; ZMYND19 (IntAct/BioGRID) [PMID 32296183].